Na+/Cl- dependent neurotransmitter transporters
Homo sapiens, Harmonizome dataset Reactome Pathways 2014

Link: http://www.reactome.org/PathwayBrowser/#/R-HSA-442660
Set type: pathway

Genes (19):
- SLC6A3 (solute carrier family 6 member 3)
- SLC18A1 (solute carrier family 18 member A1)
- SLC6A14 (solute carrier family 6 member 14)
- SLC6A18 (solute carrier family 6 member 18)
- SLC6A12 (solute carrier family 6 member 12)
- SLC6A15 (solute carrier family 6 member 15)
- SLC18A2 (solute carrier family 18 member A2)
- SLC6A9 (solute carrier family 6 member 9)
- SLC6A5 (solute carrier family 6 member 5)
- SLC22A1 (solute carrier family 22 member 1)
- SLC6A11 (solute carrier family 6 member 11)
- SLC6A20 (solute carrier family 6 member 20)
- SLC6A2 (solute carrier family 6 member 2)
- SLC6A1 (solute carrier family 6 member 1)
- SLC6A6 (solute carrier family 6 member 6)
- SLC6A7 (solute carrier family 6 member 7)
- SLC22A2 (solute carrier family 22 member 2)
- SLC6A19 (solute carrier family 6 member 19)
- SLC6A13 (solute carrier family 6 member 13)
